Organism: Danio rerio
Source: Gene Ontology annotations
Aspect: molecular function
Evidence codes: IBA biological aspect of ancestor

Genes annotated directly (1):
- myd88 (MYD88 innate immune signal transduction adaptor): enables, IBA

Further genes annotated to more specific terms (2):
ly96, tirap

GO term: Toll-like receptor binding
Binding to a Toll-like protein, a pattern recognition receptor that binds pattern motifs from a variety of microbial sources to initiate an innate immune response.
Identifier: GO:0035325
Synonyms: TLR binding
Parent terms: is a signaling receptor binding
Child terms with annotated genes: Toll-like receptor 4 binding (2); Toll-like receptor 2 binding (1)
